# positive regulation of epithelial cell apoptotic process

Organism: Homo sapiens
Source: Gene Ontology annotations
Aspect: biological process
Evidence codes: IDA direct assay; IEA electronic annotation; IMP mutant phenotype

Any process that activates or increases the frequency, rate or extent of epithelial cell apoptotic process.

Genes annotated directly (4):
- CARM1 (coactivator associated arginine methyltransferase 1): involved in, IDA PMID:34480022
- JAK2 (Janus kinase 2): involved in, IEA
- TIA1 (TIA1 cytotoxic granule associated RNA binding protein): involved in, IEA
- USP17L24 (ubiquitin specific peptidase 17 like family member 24): involved in, IMP PMID:17109758

Further genes annotated to more specific terms (11):
- GSN (gelsolin)
- MIR675 (microRNA 675)
- MIR4516 (microRNA 4516)
- PLA2R1 (phospholipase A2 receptor 1)
- H19 (H19 imprinted maternally expressed transcript)
- IL6 (interleukin 6)
- EIF2S1 (eukaryotic translation initiation factor 2 subunit alpha)
- PIAS4 (protein inhibitor of activated STAT 4)
- ISL1 (ISL LIM homeobox 1)
- PLA2G1B (phospholipase A2 group IB)
- SFRP4 (secreted frizzled related protein 4)

Identifier: GO:1904037
Synonyms: positive regulation of epitheliocyte apoptotic process; up regulation of epithelial cell apoptotic process; up regulation of epitheliocyte apoptotic process; up-regulation of epithelial cell apoptotic process; up-regulation of epitheliocyte apoptotic process; upregulation of epithelial cell apoptotic process
Parent terms: is a positive regulation of apoptotic process; is a regulation of epithelial cell apoptotic process
Regulates: positively regulates epithelial cell apoptotic process
Child terms with annotated genes: positive regulation of keratinocyte apoptotic process (4); positive regulation of hepatocyte apoptotic process (2); positive regulation of podocyte apoptotic process (2); positive regulation of type B pancreatic cell apoptotic process (3)
